Organism: Rattus norvegicus
Source: Enrichr library MoTrPAC 2023
Set type: genes responding to endurance training in rat tissues
Resource: https://motrpac-data.org/

Up-regulated or higher (14):
- AABR07015057.1
- AABR07015081.2
- AABR07024139.1
- AABR07035479.1
- AABR07067882.1
- AC110709.1
- AC141220.4
- Casp6 (caspase 6)
- Clip3 (CAP-GLY domain containing linker protein 3)
- Cyp51 (cytochrome P450, family 51)
- Eno2 (enolase 2)
- Hdac6 (histone deacetylase 6)
- Nupr1 (nuclear protein 1, transcriptional regulator)
- Pak2 (p21 (RAC1) activated kinase 2)

Set: T68-Liver Male 1W
